Organism: Homo sapiens
Source: miEAA, NPInter mature

microRNAs (48):
hsa-miR-3183 hsa-miR-513a-3p hsa-miR-135b-3p hsa-miR-135a-5p hsa-miR-301a-3p hsa-miR-34a-3p hsa-miR-877-3p hsa-miR-3666 hsa-miR-4274 hsa-miR-3129-5p hsa-miR-193a-3p hsa-miR-199b-3p hsa-miR-4302 hsa-miR-373-3p hsa-miR-455-3p hsa-miR-548l hsa-miR-888-3p hsa-miR-3176 hsa-miR-199a-3p hsa-miR-130b-3p hsa-miR-130a-3p hsa-miR-148a-3p hsa-miR-148b-3p hsa-miR-1225-3p hsa-miR-10b-3p
hsa-miR-3189-3p hsa-miR-212-3p hsa-miR-432-3p hsa-miR-362-3p hsa-miR-19b-1-5p hsa-miR-4295 hsa-miR-4282 hsa-miR-152-3p hsa-miR-380-3p hsa-miR-4255 hsa-miR-593-3p hsa-miR-4272 hsa-miR-193b-3p hsa-miR-222-3p hsa-miR-19a-3p hsa-miR-4291 hsa-miR-942-5p hsa-miR-454-3p hsa-miR-22-3p hsa-miR-498-5p hsa-miR-182-3p hsa-miR-875-3p hsa-miR-301b-3p

microRNA set: ARHGEF12
